Organism: Gallus gallus
Source: Gene Ontology annotations
Aspect: biological process
Evidence codes: IEA electronic annotation

Genes annotated directly (2):
- SLC22A3 (solute carrier family 22 member 3): involved in, IEA
- SLC29A4 (solute carrier family 29 member 4): involved in, IEA

Further genes annotated to more specific terms (1):
SLC18A2

GO term: histamine transport
The directed movement of histamine into, out of or within a cell, or between cells, by means of some agent such as a transporter or pore. Histamine is a physiologically active amine, found in plant and animal tissue and released from mast cells as part of an allergic reaction in humans.
Identifier: GO:0051608
Parent terms: is a nitrogen compound transport
Child terms with annotated genes: histamine secretion (1); histamine uptake (3)
